Organism: Escherichia coli K-12
Source: Gene Ontology annotations
Aspect: molecular function
Evidence codes: IBA biological aspect of ancestor; IEA electronic annotation

Genes annotated directly (1):
- thiE (thiamine phosphate synthase): enables, IEA; IBA

GO term: thiamine-phosphate diphosphorylase activity
Catalysis of the reaction: 4-amino-2-methyl-5-diphosphomethylpyrimidine + 4-methyl-5-(2-phosphoethyl)-thiazole + H+ = diphosphate + thiamine phosphate.
Identifier: GO:0004789
Synonyms: thiamin-phosphate diphosphorylase activity; thiamin-phosphate pyrophosphorylase activity; thiamine-phosphate pyrophosphorylase activity
Parent terms: is a transferase activity, transferring alkyl or aryl (other than methyl) groups
